Gene list: OVCAR8 OVARY
Species: Homo sapiens
Database: Enrichr library Cancer Cell Line Encyclopedia
Set type: genes highly expressed in a cancer cell line relative to other lines
Resource: https://portals.broadinstitute.org/ccle/home

Genes (107):
ABCA17P, ABI3, ACP4, ACTC1, ADAMTS6, ANKRD1, ARC, ARL10, C6orf118, CARMIL3, CATSPERZ, CCL21, CCL27, CCNYL2, CFAP251, CHRDL1, CTCFL, CYP2W1, DAOA, DCAF12L1, DCAF12L2, DENND2A, DNAJC6, DRC11, DSPP,
EIF4E, ENPP7, ESX1, FAM238C, FLNC, FUT5, GABRA5, GABRG3, GAS6-DT, GBX2, GNGT2, GPR37L1, HGC6.3, HSPB2, IL36R, IQSEC3, KANK3, KRTAP4-9, LDHC, LILRA4, LINC00299, LOC100292680, LOC100505659, LOC100505978, LOC100506271,
LOC100506553, LOC100506558, LOC100506642, LOC100507034, LOC100507146, LOC100507630, LOC386758, LOC400680, LY6K, MAEA, MAGEL2, MBIP, MEIOC, MPP7, MYADML2, MYO16, MYORG, NEFH, NEXN-AS1, NLRP10, NRIP2, NRK, OR2M4, PATE1, PCDH11Y,
PDX1, PRB1, RASGEF1C, RPRML, RSPO4, SCT, SEMA3E, SFTA1P, SHANK1, SLC25A47, SLC35A3, SNAPC1, SNORA74A, SOX1, SOX30, SPAG8, SUN3, SYCP1, TAC4, TAF3, TCAM1P, TCEAL2, TCF24, TCP11, TNXB,
TP53TG5, TPPP2, TPSG1, TRIM58, ZNF566, ZNF607, ZNF781
